Kimura Disease
Homo sapiens, DisGeNET, all sources

UMLS: C0033838
Class: Disease or Syndrome

Score below 0.1, mostly text-mined (9):
IL5 IL10 IL13 MAPK3 TRBV20OR9-2 SMUG1 IL22 IL21 IGAN1
